Compound: PROTEASE INHIBITOR
Species: Homo sapiens
Database: DGIdb

Targets (20):
- GJA1 (gap junction protein alpha 1): NCI
- ITGAX (integrin subunit alpha X): NCI
- SLC2A4 (solute carrier family 2 member 4): NCI
- TTN (titin): NCI
- GPT (glutamic--pyruvic transaminase): NCI
- SLC28A2 (solute carrier family 28 member 2): PharmGKB
- ANPEP (alanyl aminopeptidase, membrane): NCI
- MYOD1 (myogenic differentiation 1): NCI
- BCL2 (BCL2 apoptosis regulator): NCI
- NFE2L2 (NFE2 like bZIP transcription factor 2): NCI
- TFPI2 (tissue factor pathway inhibitor 2): NCI
- ITPA (inosine triphosphatase): PharmGKB
- APOC3 (apolipoprotein C3): PharmGKB
- ERBB2 (erb-b2 receptor tyrosine kinase 2): NCI
- GFAP (glial fibrillary acidic protein): NCI
- CD27 (CD27 molecule): NCI
- FCGR3B (Fc gamma receptor IIIb): NCI
- FCGR3A (Fc gamma receptor IIIa): NCI
- ST14 (ST14 transmembrane serine protease matriptase): NCI
- ABCC1 (ATP binding cassette subfamily C member 1 (ABCC1 blood group)): NCI
